GO term: 1-phosphatidylinositol-4-phosphate 5-kinase activity
Species: Candida tropicalis MYA-3404
Database: Gene Ontology annotations
Description: Catalysis of the reaction: a 1-phosphatidyl-1D-myo-inositol 4-phosphate + ATP = a 1-phosphatidyl-1D-myo-inositol 4,5-bisphosphate + ADP + H+.
Identifier: GO:0016308
Synonyms: PIP5K
Parent terms: is a phosphatidylinositol kinase activity
Aspect: molecular function
Evidence codes: IEA electronic annotation

Genes annotated directly (1):
- MSS4 (1-phosphatidylinositol-4-phosphate 5-kinase): enables, IEA
